Gene set: Indinavir
Species: Homo sapiens
Database: Harmonizome dataset HMDB Metabolites of Enzymes
Link: http://www.hmdb.ca/metabolites/HMDB14369
Set type: metabolite
Association: protein-metabolite associations by manual literature curation
Measurement: association by literature curation

Genes (12):
ABCB1 ABCC1 ABCC2 CYP2C19 CYP2C9 CYP2D6 CYP3A4 CYP3A5 CYP3A7 SLC22A1 SLCO1A2 SLCO1B1
